Organism: Saccharomyces cerevisiae S288C
Source: Saccharomyces Genome Database phenotype annotations

Genes whose perturbation gives this phenotype (1):
- ERC1 (Erc1p): overexpression, classical genetics, the ERC1 allele that was overexpressed contains a 1-nt deletion relative to the S288C ERC1 coding se PMID:18592490

Phenotype: resistance to chemicals: increased (L-selenomethionine)
Parent terms: is a resistance to chemicals: increased
